GO term: sodium:iodide symporter activity
Species: Xenopus tropicalis
Database: Gene Ontology annotations
Description: Enables the transfer of a solute or solutes from one side of a membrane to the other according to the reaction: iodide(out) + Na+(out) = iodide(in) + Na+(in).
Identifier: GO:0008507
Synonyms: sodium/iodide symporter activity
Parent terms: is a iodide transmembrane transporter activity; is a monoatomic anion:sodium symporter activity
Aspect: molecular function
Evidence codes: IBA biological aspect of ancestor; IEA electronic annotation

Genes annotated directly (1):
- slc5a5 (solute carrier family 5 member 5): enables, IEA; IBA
